# SB-390527

Organism: Homo sapiens
Source: Probes & Drugs

Targets (4):
- STK10 (serine/threonine kinase 10): biochemical pActivity 6.25
- GSK3A (glycogen synthase kinase 3 alpha): biochemical pActivity 6.43
- GSK3B (glycogen synthase kinase 3 beta): biochemical pActivity 6.43
- SLK (STE20 like kinase): inhibitor; biochemical pActivity 5.94
